# RNA modification

Organism: Dictyostelium discoideum
Source: Gene Ontology annotations
Aspect: biological process
Evidence codes: IEA electronic annotation

The covalent alteration of one or more nucleotides within an RNA molecule to produce an RNA molecule with a sequence that differs from that coded genetically.

Genes annotated directly: involved in, IEA (15):
DDB_G0267794, DDB_G0271796, DDB_G0276449, DDB_G0277359, DDB_G0280463, DDB_G0281097, DDB_G0281619, DDB_G0282961, DDB_G0283061, DDB_G0285543, DDB_G0286567, nola4, pus1, pus3, pus7

Further genes annotated to more specific terms (108):
- alkB (alkylated DNA repair protein)
- bud32 (BUD32 family protein kinase)
- ctu1 (ATP-binding domain-containing protein 3)
- ctu2 (cytosolic thiouridylase subunit 2)
- DDB_G0267512 (hypothetical protein)
- DDB_G0267822 (hypothetical protein)
- DDB_G0267872 (NOL1/NOP2/Sun family protein)
- DDB_G0267954 (hypothetical protein)
- DDB_G0268118 (hypothetical protein)
- DDB_G0268496 (hypothetical protein)
- DDB_G0268624 (UPF0405 family protein)
- DDB_G0268718 (hypothetical protein)
- DDB_G0269348 (hypothetical protein)
- DDB_G0269676 (hypothetical protein)
- DDB_G0269722 (hypothetical protein)
- DDB_G0271370 (hypothetical protein)
- DDB_G0271914 (CMP/dCMP deaminase, zinc-binding domain-containing protein)
- DDB_G0272030 (hypothetical protein)
- DDB_G0272442 (hypothetical protein)
- DDB_G0273027 (hypothetical protein)
- DDB_G0273135 (hypothetical protein)
- DDB_G0273417 (hypothetical protein)
- DDB_G0273547 (hypothetical protein)
- DDB_G0273625 (hypothetical protein)
- DDB_G0274073 (hypothetical protein)
- DDB_G0274491 (hypothetical protein)
- DDB_G0274745 (hypothetical protein)
- DDB_G0275399 (hypothetical protein)
- DDB_G0275613 (hypothetical protein)
- DDB_G0275625 (hypothetical protein)
- DDB_G0275667 (hypothetical protein)
- DDB_G0275919 (hypothetical protein)
- DDB_G0276085 (hypothetical protein)
- DDB_G0276569 (hypothetical protein)
- DDB_G0277081 (hypothetical protein)
- DDB_G0277347 (hypothetical protein)
- DDB_G0277479 (hypothetical protein)
- DDB_G0278479 (hypothetical protein)
- DDB_G0278491 (hypothetical protein)
- DDB_G0278943 (adenosine deaminase acting on tRNA 1)
- DDB_G0278955 (hypothetical protein)
- DDB_G0279155 (hypothetical protein)
- DDB_G0279743 (hypothetical protein)
- DDB_G0279755 (OB fold-containing protein, nucleic acid binding)
- DDB_G0282171 (hypothetical protein)
- DDB_G0282549 (hypothetical protein)
- DDB_G0283445 (hypothetical protein)
- DDB_G0283737 (hypothetical protein)
- DDB_G0283949 (hypothetical protein)
- DDB_G0284343 (hypothetical protein)
- DDB_G0285499 (hypothetical protein)
- DDB_G0286161 (hypothetical protein)
- DDB_G0286199 (hypothetical protein)
- DDB_G0286701 (hypothetical protein)
- DDB_G0287079 (hypothetical protein)
- DDB_G0288019 (CMP/dCMP deaminase, zinc-binding domain-containing protein)
- DDB_G0288099 (adenosine deaminase, tRNA-specific)
- DDB_G0288255 (hypothetical protein)
- DDB_G0288547 (hypothetical protein)
- DDB_G0288673 (hypothetical protein)
- DDB_G0288723 (UPF0553 family protein)
- DDB_G0289183 (hypothetical protein)
- DDB_G0289191 (hypothetical protein)
- DDB_G0290553 (NOL1/NOP2/Sun family protein)
- DDB_G0291299 (hypothetical protein)
- DDB_G0291740 (hypothetical protein)
- DDB_G0291816 (hypothetical protein)
- DDB_G0291908 (hypothetical protein)
- DDB_G0292448 (hypothetical protein)
- DDB_G0293222 (hypothetical protein)
- DDB_G0293380 (hypothetical protein)
- DDB_G0293548 (hypothetical protein)
- DDB_G0293682 (hypothetical protein)
- DDB_G0295715 (NOL1/NOP2/Sun family protein)
- DG2033 (tRNA/rRNA methyltransferase SpoU family protein)
- dimt1l (dimethyladenosine transferase)
- dnmA (DNA -methyltransferase)
- dus1l (tRNA-dihydrouridine synthase 1-like protein)
- dus2l (tRNA-dihydrouridine synthase 2-like protein)
- dus3l (CCCH-type zinc finger-containing protein)
- dus4l (tRNA-dihydrouridine synthase 4-like protein)
- elp1 (IKI3 domain-containing protein)
- elp2 (RNA polymerase II elongator complex subunit)
- elp3 (GCN5-related N-acetyltransferase)
- elp4 (RNA polymerase II elongator complex subunit)
- emg1 (hypothetical protein)
- fbl (rRNA 2'-O-methyltransferase)
- fsjA (rRNA -methyltransferase)
- fsjB (rRNA methyltransferase)
- fsjC (rRNA methyltransferase)
- gtpbp3 (GTP-binding protein 3)
- iptC-1 (hypothetical protein)
- iptC-2 (hypothetical protein)
- mettl1 (tRNA -methyltransferase)
- mocs3 (molybdenum cofactor synthesis 3)
- nat10 (hypothetical protein)
- nol1 (NOL1/NOP2/Sun family protein)
- nola1 (Gar1 family protein)
- nola2 (H/ACA RNP complex subunit 2)
- nola3 (H/ACA RNP complex subunit 3)
- qtrt1 (queuine tRNA-ribosyltransferase)
- sepsecs (O-phosphoseryl-tRNA selenium transferase)
- thg1 (tRNA-histidine guanylyltransferase 1)
- trmt5 (tRNA -methyltransferase)
- trmt6 (tRNA (adenine-N(1)-)-methyltransferase non-catalytic subunit)
- trmt61 (tRNA (adenine-N(1)-)-methyltransferase catalytic subunit)
- trmu (tRNA -methyltransferase)
- wdr4 (WD40 repeat-containing protein)

Identifier: GO:0009451
Parent terms: is a RNA metabolic process; is a macromolecule modification
Child terms with annotated genes: rRNA modification (33); RNA methylation (46); pseudouridine synthesis (21); tRNA modification (83); base conversion or substitution editing (7); mRNA modification (6); oxidative RNA demethylation (1); snRNA modification (4); mitochondrial RNA modification (5); RNA acetylation (1)
